# aspartate ammonia-lyase activity

Organism: Pseudomonas aeruginosa PAO1
Source: Gene Ontology annotations
Aspect: molecular function
Evidence codes: EXP inferred from experiment; IBA biological aspect of ancestor; IEA electronic annotation

Catalysis of the reaction: L-aspartate = fumarate + NH4+.

Genes annotated directly (1):
- aspA (aspartate ammonia-lyase): enables, EXP PMID:27988856; IEA; IBA

Identifier: GO:0008797
Parent terms: is a ammonia-lyase activity
